# carnitine catabolic process

Organism: Rattus norvegicus
Source: Gene Ontology annotations
Aspect: biological process
Evidence codes: ISO sequence orthology

The chemical reactions and pathways resulting in the breakdown of carnitine (hydroxy-trimethyl aminobutyric acid), a compound that participates in the transfer of acyl groups across the inner mitochondrial membrane.

Genes annotated directly (1):
- Acadl (acyl-CoA dehydrogenase, long chain): involved in, ISO

Identifier: GO:0042413
Synonyms: carnitine breakdown; carnitine catabolism; carnitine degradation; vitamin Bt catabolic process; vitamin Bt catabolism
Parent terms: is a amino-acid betaine catabolic process; is a carnitine metabolic process
